# motor peripheral neuropathy

Organism: Drosophila melanogaster
Source: Alliance of Genome Resources disease annotations
Evidence codes: IEA electronic annotation

A neuropathy that is characterized by inflammation or degeneration of the peripheral motor nerves.

Associated genes (5):
- CG10444 (uncharacterized protein): implicated via orthology, IEA based on SLC5A6 (Hsa)
- CG32669 (uncharacterized protein): implicated via orthology, IEA based on SLC5A6 (Hsa)
- CG43658 (uncharacterized protein): implicated via orthology, IEA based on ARHGEF10 (Hsa)
- kcc (kazachoc): implicated via orthology, IEA based on Slc12a6 (Mmu)
- stai (stathmin): implicated via orthology, IEA based on Stmn2 (Mmu)

Further genes annotated to more specific terms (173):
Abd-B, Afg3l2, AIF, AlaRS, AlaRS-m, alpha-Spec, Als2, AMPdeam, anne, Arl6IP1, AsnRS, AspRS-m, atl, Atpalpha, ATPsynC, BORCS7, CalpA, CalpB, CCT5, CG10435, CG11141, CG1309, CG13133, CG13510, CG13516,
CG13531, CG13559, CG13601, CG1544, CG2082, CG2246, CG30100, CG30269, CG30273, CG32280, CG32500, CG32857, CG33090, CG33116, CG33502, CG34194, CG3632, CG3740, CG4250, CG42674, CG43998, CG43999, CG4461, CG4942, CG4960,
CG5026, CG5435, CG7149, CG8001, CG8043, CG9706, ChT, cos, COX6AL, COX6AL2, Cyp18a1, Dhc64C, Drp1, Eaat1, Fa2h, fabp, Fas3, Fic, FIG4, form3, fzo, GAL4, garz, Gbeta13F, Gdap1,
GlyRS, GstT1, GstT2, GstT3, GstT4, Hex-A, Hex-C, Hex-t2, HisRS, Hsp60A, Hsp60B, Hsp60C, Hsp60D, Hsp67Bc, iav, insc, Itpr, jp, Kap-alpha3, Khc, Klc, l(2)efl, L2HGDH, Lam, LamC,
levy, LysRS, M6, Marf, MESK2, MetRS, MetRS-m, Mpv17, mt:ATPase6, mtm, Mtmr6, Naglu, nan, Nazo, Nep1, Nep2, Nep4, Nrg, Nt5b, P5CS, PAPLA1, Pbp95, Pdk, Pdxk, Pect,
Pex7, PheRS-m, Pi4KIIIalpha, PNKP, PolG1, Polr3B, Prps, Rab7, ReepA, ReepB, RhoGAP54D, RhoGEF4, Rpt3, Rpt3R, Rtnl1, Rtnl2, Sbf, Seipin, Ser, shi, Slc25A46a, Slc25A46b, Sod1, Sod3, spartin,
spas, Spg7, spict, Sply, Sptz, sr, Strump, stv, Surf1, sws, Syb, Tbcb, TER94, Tmem63, tn, Tom70, Trpm, TyrRS, Uch, unc-104, vn, Vsp37A, whd

Identifier: DOID:2477
Synonyms: hereditary motor and sensory neuropathies; hereditary motor and sensory neuropathy; HMSN; HSMN; HSMN - hereditary sensory and motor neuropathy; neuropathic muscular atrophy
Parent terms: is a neuropathy; is a Nervous System Heredodegenerative Disorders
Child terms with annotated genes: SPOAN syndrome (1); autosomal recessive sensory neuropathy with spastic paraplegia (1); autosomal dominant distal hereditary motor neuronopathy 7 (1); sensory ataxic neuropathy, dysarthria, and ophthalmoparesis (1); Refsum disease (3); Charcot-Marie-Tooth disease (92); hereditary spastic paraplegia (80); Giant Axonal Neuropathy (1)
